FOXD4L3 (forkhead box D4 like 3)
Homo sapiens, ChEA3 tissue library, innate immunity

Content: genes co-expressed with the factor in samples of this tissue

Co-expressed genes (300):
CALCA, DRGX, TRH, LINC03040, FOXD4L1, MTND5P12, RP11-420K14.2, RPL39P5, CALCRL, MAP3K14, KCNE5, RP11-3B12.4, FIGLA, AL034550.1, CYTIP, RHOXF1P1, AC234582.2, PADI1, CRLF2, HCRTR1, IL12B, PADI2, BCL2L11, SEMG2, PANX2,
CST7, CD5, AP000936.1, FNBP1, IL6STP1, RP11-107F6.4, RP11-346C16.4, DAPP1, CCR12P, CD83, GAL3ST2, CNN2P4, ENO1P1, RFTN1, RP11-585K6.2, GPR55, ENTR1P1, LAMP3, SLC44A1, LORICRIN, ETV3, CARD17P, SEMG1, ZBTB46, H6PD,
ERCC6, KCNN1, NDE1, LAD1, RTP5, RP13-128O4.3, GOLGA8K, IL23A, TVP23A, ADAM8, RP11-247I13.3, CSF2RA, TBC1D10A, KDM2B, TNNT2, EDEM1, RHOF, AC104389.2, SLAMF9, GPR157, ZER1, TGFA, GADD45A, HLA-DQA1, SULF2,
PITPNM1, CYTH1, STAT5B, GOLGA8H, TTYH2, NPM1P6, SPAG4, TBL1X, AC015688.3, ALOX15B, RP11-251G23.2, CCR7, GJA3, SIAH2, ZDHHC18, HDC, ANXA6, PTENP1, CBX6, ATP5MC1P1, CTA-85E5.6, HMG20B, BIRC3, DSG2, ADAM19,
RPL36AP15, OR2AL1P, AB019441.29, XYLT1, RP11-146B14.1, SPATA32, RPL23AP69, P2RX3, HOMER2, FOXD4, IL36R, CNPPD1, SPRED2, STK4, NFIL3, WDR33, NIBAN1, TMEM120A, XPO6P1, NR4A3, MAOA, CLIC2, ERO1A, RP5-1028K7.3, TCTN3,
EHF, CFP, RP11-291H24.1, CD74, SIPA1L1, NGFR, SYNGR2, CD86, RAB9A, PALLD, ANKRD33B, AUH, RP11-169I9.2, KRT18P20, NDRG1, LMBR1L, ST3GAL2, RP11-95I19.2, TRABD2A, CMTM5, GLTPD2, AC010733.5, AL365273.1, EDARADD, ACTN4,
HLA-DRB1, NONOP2, CYP4Z1, SNX18P5, FOXD4L6, EEF1A1P6, SINHCAFP1, SBK2, CCL22, MYO1G, SINHCAF, TOMM34, ZNF516, CHRNE, HLA-DRB3, EEF1A1P1, CEP120, RUBCN, RP11-10F11.4, ICAM5, GNA12, EYA4, RAPGEF1, RASAL1, RAB5B,
C17orf107, ADSS1, IER5, FRMD8, RAMP1, CFAP73, ACOT9, WDR1, AC234582.1, TES, CCDC28B, REL, HLA-DOA, RP11-1180F24.3, FTLP12, TBC1D8, ARHGEF17, CTD-2555K7.1, REPIN1, RP11-480I12.2, PACS1, GPAT3, IGHV3-36, HLA-DRA, CPA3,
GPN3P1, CTD-2576F9.1, ZNF416, MAP3K13, ZNF519P4, TSPAN2, ZBED10P, C2CD4B, SLC25A25, BMS1P15, SPINT2, RP11-326L9.2, CYRIA, OR3A2, GRK3, RP11-613H2.3, BCRP5, HLA-DPB1, SPDYE13, CASR, RP1-232L24.2, RPL19P18, DBIP1, RP1-232L24.1, HYAL3,
MTCYBP18, DDX11L8, RP11-717A5.1, UBE2F, PKD1P5, AC114755.5, ABCD1P4, RP11-432N13.2, RPL36P18, HLA-DPA1, TBC1D3K, UPK2, RP11-281P11.1, SLC9A3, RP11-183C12.1, VAX2, IL4, AC006449.1, AC006449.2, RP11-74B21.1, TMSB4XP8, BMP6, MID2, C17orf58, CNN2,
CTD-2503O16.3, ILRUN, DAMA-236L13.20, PLD2, IL13RA1, AC005786.3, SEMA7A, RAB8B, RP11-471J7.1, ARHGAP45, CHST2, JAK1, BMAL2, FMNL1, ZNF775, ETV6, CTD-2057J6.2, ATXN7L3, POGLUT1, TMEM123, MED12, USP20, ST8SIA4, AC002553.4, MAML1,
RPS17P14, AC103563.2, NFKB1, ID2, NPR1, ALG2, RP11-504P24.5, VOPP1, CHST7, HLA-DQB1, TBPL2, BCL9L, RPL30P12, CSNK1G2, TMSB4X, SERPINB9, CYP1A1, GS1-531I17.3, RP11-34H11.6, RP11-1166P10.8, IL2RG, HSH2D, HIVEP1, NET1, MIR1199
